Transcription factor: CASZ1 (castor zinc finger 1) (part 1 of 2)
Species: Homo sapiens
Database: TFLink, small- and large-scale evidence

Targets (3805):
REXO2, JADE3, SCRN2, C9orf43, CLASP1, NOVA2, ZFP1, CD44, NENF, C12orf76, POP4, SF3B3, IPO11, ACTR1A, C1QTNF2, DGKG, GXYLT1, PTK6, SORCS2, NUP43, ERO1B, PRDM4, ADAMTS10, ANKS6, CAMK2D,
TRIM36, CAPRIN2, CAPN15, PLAUR, NAE1, SAMD11, ENPP3, SPC25, DGKE, ZRANB2, MAPK13, DUSP8, TBKBP1, EXO5, ABR, ISM2, TAF8, COX6B2, PNCK, PTPRE, TTC4, TBC1D2B, SF3B5, KLHL8, CFAP74,
MEPCE, ZBTB21, MYH11, PRDM11, BEND4, CEP128, PSMF1, RAB6B, TMCC3, NFIB, GRIK4, BUB3, NPPB, CCDC38, SMG1, SBSPON, AAGAB, PPM1L, ZNF180, CCDC171, NKX2-5, SUGP1, CNOT1, TERF2, VCPIP1,
TRIM16, IGFBP3, ADAM9, HOXC9, RPL35A, CLCN3, LSM14A, EI24, GSTA4, DDB1, TMEM218, POLR2A, PDZD9, ZNF277, ITGA7, CGB7, ZNF222, SNX3, ABHD12B, LLPH, CHAC2, GVQW3, GRB10, NUCKS1, MLLT10,
MAF1, IRAK3, KCTD6, HRH1, LINGO1, CPSF4, SHB, RRAS2, UBAP2, LCOR, USF2, CDIP1, MBTPS1, IL11, LUC7L, MCM3AP, MAP2, STK25, TRAF3, APBA1, DTNB, FAM174C, PTRHD1, SEMA6D, C16orf86,
NRCAM, CHST8, SLC18A3, NRXN2, H3C1, ZNF219, N4BP2L2, RNF220, ZBTB8B, NTRK1, RAB33B, CCKBR, SP4, SYP, SDC1, UBE2N, NUDCD2, CCNB2, PDE6D, FNBP1L, NLK, TBC1D24, TOR1AIP2, R3HCC1L, POLRMT,
EFNA1, ATP11C, CTNND2, GMNC, MPP1, MEF2A, PERP, DTWD2, IRF2BP1, POGLUT2, RHBDD2, RUBCNL, RPL32, ZNF540, PIGC, USH1G, SIL1, UGDH, AP2S1, DHRS7B, KCNN3, KDELR2, LMF1, PTBP3, TCF7L2,
COL9A3, SGSM1, ZMPSTE24, TTC7B, HOXB8, PPRC1, FOXL2, ZC3H12C, PARP10, NOP16, ARHGAP22, MDFI, PLAGL1, MPLKIP, FHIP1A, COX7C, GMPR2, UAP1L1, ZDHHC17, PGR, TMED9, KCTD21, CATSPERZ, DHRS4L2, GPR161,
SLC39A13, CMAS, ECE2, HSPA4L, OTUD7A, KLHL24, VSIG8, SIRT6, SUPT16H, ATP5MF-PTCD1, EIF2B4, HCFC1R1, NGRN, CH25H, GCNT1, SNAPIN, TSPEAR, FSCN2, MAX, NCAN, CERKL, MMD2, ESPL1, SNX11, DENND5B,
ACOT7, PDZD7, UCK1, PRAG1, SKAP2, CHST13, SLC7A10, ACLY, MTHFD2L, CDC40, IWS1, ARL6, SNW1, BRD7, HAGHL, NICN1, ERI3, C8orf44, BCL11B, MIR1915HG, TMEM117, CAND2, ZDHHC5, TMED5, AP4E1,
MAPKBP1, SORBS1, GLI2, NPM3, PTGER3, TRAF6, RBBP9, IL20RA, FOXF2, NFATC2IP, KITLG, MARCHF10, DESI2, RPL7, IPO13, ST3GAL5, CHRAC1, POFUT3, RHOT2, AP3S2, ULBP1, LRATD1, AMPD3, BRD2, FAM181B,
STAT3, ISM1, DQX1, TINCR, HS3ST1, ZC3H11A, SP6, SEZ6L2, STON2, PGAM5, HNRNPD, NAT1, FOXJ2, TFEC, CETN3, C2orf68, GJB2, SLC4A10, DYNC2LI1, ZNF263, GTF3C2, ORMDL3, ZBTB7C, SSR2, SYT12,
GFPT2, CHST9, ZNF184, ZDHHC23, EFNA3, SLC38A9, EIF4G1, KIF26B, GALNT16, GALNT9, ADAMTSL2, SCAF1, KIF17, PRDM8, EBF4, SLCO2A1, LYPD5, AZI2, PHOSPHO1, DLL1, COMMD2, SERPINE2, EGLN2, GMPS, TTC13,
IGSF11, ZNF451, FOXL2NB, ST8SIA6, SHANK2, TXNDC12, INTS14, LIMS2, LRPAP1, MMP25, LHFPL4, FGF8, GDPD1, CRLF1, SLC6A6, KCNH6, PTPRU, NCOA3, CDHR1, MRPL17, CFAP46, RPL7A, ZNF365, ZNF624, APLF,
HEXIM2, CLDND1, CDC20B, ADAT2, DBX2, HERC5, DOCK5, SPOCK1, MARS1, TCOF1, STOML1, IKZF3, CDK2AP1, ZNF75D, SUSD5, RANBP10, PCYOX1, KSR1, AHCY, SMIM43, IL18R1, TBC1D4, LRFN2, SKIDA1, DCHS1,
POMT2, IGSF3, KPNB1, ZSCAN20, PLEKHG6, AIRIM, POLR3D, CNTN5, NDNF, RBBP7, SLC29A4, GXYLT2, ANTXR2, CFAP58, SLC4A1AP, ETV4, ZNF324B, TMBIM1, OLFM2, ATOX1, FTSJ1, WNT2B, ADRA2C, HINT3, EMX1,
NPTX1, SLCO5A1, S100A11, ADGRB3, FLT3, GPR27, PXN, WDR59, TCAIM, BUB1B, PUM2, CCDC163, SH3TC1, BLOC1S6, ZIC2, TGM2, AGPAT3, CAPN5, SIRT2, CCDC9B, GNPTAB, AKAP13, MCCC2, SRF, PXT1,
GALK2, PHF21B, CCDC85A, TP53, SIRAL1, TEX22, APBB2, CLSTN3, RCAN2, MRPS23, TAF7, RP9, PLCB2, CPEB1, CYB5D1, ZNF782, ZNF221, VARS2, DHRS7, CTNNA2, ICA1, PLEKHG3, PPIL2, MFN2, ASB8,
THRB, PDGFB, MPP4, IGFBP6, DERL2, RXRG, HMMR, RPGRIP1, HOXB2, TSR3, IK, ELOC, WDTC1, ZNF106, CHRD, NDUFA3, CHMP4B, PRCD, TRAPPC3, SPACA9, RHBG, GLRX, FUT9, RPL39, GDAP1,
ZFPM2, SLX9, HSF2BP, NPAS3, RBM5, CCDC22, SEPTIN8, ASXL2, ZNF224, POP7, ANO7, PGK1, AKIRIN2, PSMC3, CLP1, CCDC186, ASS1, SNCA, PIP4K2C, AMMECR1L, RAB29, SLC9D1, NFIX, RDH10, EML5,
WNT1, CSNK2A2, TBC1D8B, SPATA20, MCAM, TMEM259, C4orf46, ZNF274, SCNM1, RETREG1, SCN1B, CORO2B, PUM3, ZSWIM9, MAML3, HIGD2A, AMFR, EDARADD, GRIN1, NTRK2, ADA, TIMM22, ITGB1BP1, PLAC9, BEAN1,
NPHS1, NEURL3, ZNF112, NDUFB6, TP53I3, PXYLP1, RNF175, CAPN10, PPP3CA, FOXO4, FBXO32, AGBL5, SH2D5, IGF2BP2, SRSF12, ANKRD52, SOWAHA, MXI1, NUDT8, KBTBD7, PRKCH, RPL6, THBS4, RPLP2, PRTG,
FASTKD1, MSANTD3, ZNF74, SYK, RABAC1, ESYT2, GHDC, BIRC5, DCAF1, ZNF691, DACT1, PRKAA2, ANKRD6, BTRC, TTLL9, CEMIP2, ZFYVE19, PROM1, ZNF566, PRRC2B, TOX2, GANC, SYTL2, SLC25A19, GNG4,
BAZ1A, MRPL24, TMEM121, FBXO5, CHRDL2, ZNF302, KRTAP5-5, EXOSC4, RASEF, TCEANC2, RPS6, ARB2A, NTAN1, GIPR, GRK4, ASXL1, OSBPL1A, ELOVL3, GSTP1, CNTFR, ESRP1, VRK1, RTN4RL2, GATB, ZNF24,
SPIRE1, IGF2, TCF4, BTF3L4, ERP44, ST3GAL2, GSTO2, NECAB3, YWHAE, MT3, MUL1, HOXB5, EVI5L, MITF, CPEB2, SFSWAP, GAREM2, DEPDC5, RGS11, PURA, UBE2D2, CTDP1, UFSP2, ARHGAP28, ABCG1,
CBR4, BCL9, TIMM21, LRRK1, RELN, FANCG, PCMT1, CHRNB4, CDH1, TAMM41, BZW2, ZBED3, RPS27, KDM6A, KATNB1, IKZF1, DRAXIN, HES5, CACNG5, HDHD5, ADAMTS7, PPP2R5C, EFNA2, INSM2, RPL17-C18orf32,
NIN, ABHD14A-ACY1, C17orf58, ARL8B, PCBP4, KCNS3, SCGN, TRADD, RBM45, GPKOW, CLDN10, IL1RAP, UBE2I, SCN4B, VPS37D, MRPS24, QTRT1, INCENP, SCAF11, ADAM22, FOXD3, ZNF586, JTB, CD200, HOXD9,
RPS10, TBX6, CD72, TMEM132A, ARV1, SOD1, SLC27A6, BOLA1, OSCAR, CABLES2, SUMF2, BNIP2, EAF2, CALM3, PACRG, HOXD11, CLDN12, CCDC28A, HOOK2, OSBPL10, MTSS1, HEY1, PES1, B4GALT7, EDC3,
CCDC69, DNAAF8, EIF4G3, FAT1, CYB561D1, SLC34A2, NSFL1C, BCAS2, CAPS2, MAPK6, MTTP, EIF5, SIKE1, B3GAT3, ADNP, KCNIP1, UQCC4, SH2D4A, PIPOX, CISD3, TNPO1, INHBA, FAM78A, TAFA4, UBAC2,
RHBDL3, TSLIG2, CDON, SIAH3, VGF, ZNF554, IPO7, RARS1, PPP6C, LRRC1, DCAF17, ALKBH4, ODAD1, GPSM1, FBXO27, GAPVD1, IFT88, ARIH2OS, MYL6B, E2F3, STAM, TBC1D31, IRF5, ZNF749, CD70,
UBE2H, ZNFX1, MLXIPL, ANKAR, TMEM220, S1PR5, RNMT, NEO1, HOXA7, KLRG1, TENM3, ZNF569, TMEM161A, SYNE1, LPCAT3, DTX4, CFDP1, ARPP19, BRME1, ECPAS, TMEM109, CENPB, DCTN5, GDF6, KHDC4,
CHML, NAPB, RNF180, ILDR2, PTCH1, SERP2, RACK1, ZNF329, CFAP77, RBL2, SUPT3H, TRMT2A, SORT1, MAL2, PTPRZ1, RAD1, PADI2, RPUSD4, IL17REL, EIF1B, TRIM15, EXOC3L1, UQCC3, NRIP3, CCDC121,
TUBA1A, ENTREP3, DNPH1, SNX1, RAMP2, COPS2, STXBP6, EFCAB7, YKT6, MED15, TRMT10B, GALNT18, RAB2B, EEF2, KCNF1, ZCWPW2, KIF1A, SHMT2, SMPD4, ZNF398, ELAC2, RPS2, NCBP2AS2, TRABD2A, RMI1,
ADSL, NES, ADAT1, CRAMP1, HIKESHI, FSTL3, KLHDC3, BMAL1, ARSG, TGFA, OSBP2, PURG, RSRC1, PRKCI, NKD1, PIM1, PHF23, MCRIP2, PTH1R, GALE, CLPSL1, TSC2, FAM228B, RDH14, DEGS2,
RPS4X, CALB2, SNX18, SMARCD2, ZW10, PLXDC1, ADAT3, PACC1, RRP8, LDLRAP1, ATOH8, KIF3C, GLUD2, PSMD7, BIVM, RIMOC1, LSM10, BAIAP2, KCNN2, RAG1, SLC1A2, RPL21, RPL36, SLC37A3, CDCA8,
AXIN1, MTA2, C19orf53, DYNC1LI2, RET, CSPG5, SF3B1, NOG, RPS27A, RAB1A, PBK, NYAP1, DNAJC18, NACA, NATD1, NAA38, PRR16, CARINH, CHD9, HDGF, SKP2, PTMA, ELAPOR1, GTF3C3, TMEM44,
LFNG, WDR87, RHOD, HSD17B6, SAP130, XXYLT1, RPS3A, RUSC2, H4C1, ZEB2, ALKAL2, SLC16A7, ATP6V1C2, CIB1, DAZAP1, TNFAIP1, BAG3, NIM1K, ZNF565, DNM2, PPP3CB, SPHK2, FZR1, RPS25, TAF6,
PPM1H, AP2M1, CNPY2, APH1A, STK17B, AQP4, YBX3, CIMIP5, ADRA1B, SGMS1, EHMT2, KCTD12, GJA3, TMEM132B, OLFML2B, WNT7B, SYT17, UQCR10, CWH43, TMOD1, STUM, FNDC4, COPE, RPL27, NRG2,
MCOLN3, DIO3, PDLIM3, SMAD3, KLHL35, CDK6, SYNGR2, RASIP1, PPP1R10, CCDC122, ZNF142, MRPL54, PPP1R7, NARS1, PTPA, CHST11, KNDC1, FLT4, LMAN1, LMO1, FYTTD1, SPRING, WTAP, LRRC7, FBN2,
SLC9A1, ACTR5, BLMH, CPAP, RND2, GPANK1, SNX9, CLCN7, APLP1, COL24A1, NANOS3, NIPSNAP2, NOXA1, CDH3, EXOC6B, TSPAN9, ANXA2, TCF7L1, SRSF8, CEP57L1, ZNF530, SMIM30, LETM1, ANKRD18B, TM2D2,
C9, PSD2, ADCK1, SERBP1, TRMT112, KIF11, CC2D2B, MC5R, TOX4, ATP2A3, KAT2A, CCDC77, HBP1, LRRC4B, SYNM, STAU2, DCBLD1, PROKR1, ZNF485, ZSWIM8, MMP17, PRKG1, PASK, ZNF473, LGR5,
ATG4C, FGD6, ABI2, WNK1, BRD3, CRTC2, STARD6, NFXL1, RPL10A, RPS8, GULP1, IGKV2D-40, TRIP10, TSSC4, MRPL42, ERCC4, ACIN1, PRIM1, DUS3L, ACE, ANKMY2, HOXA9, CREG2, SLC60A1, PGM2L1,
RTEL1, CACNA1G, TGFBR3L, FCSK, USP39, PPP4R3B, KCNJ6, SNX19, DMKN, THRAP3, ITCH, INHBB, MGAT5B, DUOXA1, TMEM102, COXFA4L2, ZNF561, MRPS15, POPDC1, HSPH1, ARPC5L, FAM222A, PSTPIP2, ZNF17, DLX3,
GRK5, TTLL11, PKNOX2, TSNAX-DISC1, TOB1, CCDC150, SCGB3A1, PFDN6, PRELID2, RAP1GAP2, FKBP4, BCL2L14, ISCA1, CPSF3, TBC1D9B, RPIA, MIB2, ARGLU1, GATM, HMGB1, FKBP9, APBA3, PNRC2, AAK1, ANAPC5,
CDCA7L, BCORL1, TAF15, TRAM1, ZNF570, FSTL1, ZNF268, HAUS3, PRDX5, RPS7, NMU, GSN, RBPJ, RABGGTA, CRYBG2, BACH1, KDM2A, RPS14, DOCK3, RANBP1, CALCR, POLK, C19orf48P, NR4A1, AP2B1,
CILK1, FAM221A, RAMP1, TMEM181, RBL1, HAUS6, PPP4R4, KCNK4, SHISA3, POLN, CBX1, LACC1, METTL8, ZNF746, BDH2, PLEKHA1, KIAA1191, TSNARE1, TRAK2, DUSP15, ADRA2A, DLGAP3, EPHB6, PTPN21, UBE2V1,
NXF1, ZNF460, L3MBTL2, SCTR, SFTA2, ZNF230, NFKBIE, DNAJB11, TLX2, TACC1, GPD1L, RNASEH2C, C1QTNF6, RPP30, ULBP2, DDA1, DSG2, PPP1R14C, RIMS2, TP73, STPG2, RNASE4, ANO1, PDE2A, KIF5C,
ZNF33A, CYP2S1, NR2E1, DNAJC11, IQGAP3, GTF2H1, GINS4, THAP12, PLCL1, POLR1B, PALS2, NBN, CCDC112, CBX7, LGI3, PDE1B, TMEM43, DDX3X, DENND6B, ST3GAL1, GMFB, ZNF345, UBE2E3, TSHR, EEIG2,
NCOR2, MYO1A, EGFLAM, SLC25A4, GSE1, TMEM201, USP35, RPL34, FNTB, ETFDH, SHC2, PSMD11, DGAT1, RAB7A, TPRN, ADAM19, ISLR2, COL6A2, RIDA, EPHA6, GOSR1, NEDD8, EVA1C, MACROH2A2, APC2,
SAMD14, LBX1, ALOX5, LRGUK, PLPP3, ABHD3, CEP170, ARRDC3, TMED2, THSD1, PABPC4, MYOCD, TXN, LRRC37B, ALDH1L1, SCRT1, ZNF500, BAP1, INSR, SGPP2, CD6, INTS1, LTBP2, PAPLN, MED12L,
ACACB, RGS20, TMOD3, RNF121, STPG4, INTS9, WDR46, CALB1, ALKAL1, DOCK4, LEMD1, USB1, ATAD3A, FMC1, RAB11FIP3, PRKN, CLMB, SERTAD3, OTUD7B, ESAM, POC1A, PLCB1, SKOR1, PLPP2, HSP90B1,
MLH1, PDE10A, CBFA2T3, DYNLL2, POU2F3, SOS1, FOXI3, SRPRB, DRD2, HEMK2, LAMC3, SGSM3, TMEM272, ANTKMT, FYN, HTR5A, CWF19L2, MARCHF5, RXYLT1, LSP1, MEAF6, U2AF1L4, STMP1, NOTCH1, PRORP,
CPNE7, ERCC1, FRY, NR4A2, SFT2D2, SEC61A1, ARL14EP, MRTO4, SLC9A7, GPR156, NFE2L3, GRM8, HIC1, RPL37A, CENPX, PLOD2, KLF6, SHLD3, RPL26, C8orf76, IQSEC1, KCNS2, EFEMP2, ZNF211, RAB12,
BNC2, ETV3, EDEM1, LRRC4, CXCR4, PRRT1B, ESCO2, SMARCC2, CANT1, MTM1, ZNF358, CANX, DYNC1H1, HIVEP3, HNRNPAB, TP53BP2, RBM20, PPCDC, SYPL2, RALA, PDE8A, ABRAXAS2, UBQLN1, BDKRB2, FGF9,
RUNX3, LCMT2, ZNF444, LYRM4, SUCLG1, RPL29, U2SURP, SLC25A46, RASSF4, TPX2, MXRA8, SLC4A2, IL6R, RPL18, ANAPC2, RAB8B, CLPP, POPDC3, CSRP2, MED27, AP3S1, TNFRSF12A, VANGL2, PSMD6, M6PR,
NDRG4, IRX4, MAP2K4, FAM131B, SHARPIN, ERVK3-1, PELI1, CALM1, PRAF2, TRIM9, MARK1, NGFR, ARHGEF12, DPYSL5, NFX1, RUBCN, ZKSCAN5, GPBP1L1, KCNH5, USP54, MTF2, YBEY, HROB, DYNC1I2, SOX7,
DUSP16, DCUN1D4, RAPGEF1, CALCOCO2, TMEM98, NKAIN2, ARHGAP19, GSDME, STRADB, GBX1, NDUFV1, ZNF428, POLE3, DHX30, USP44, TDP1, TSPAN31, THBS2, PCLO, ZNF84, COL19A1, DDX25, GALNT6, ZUP1, RRS1,
KMT5B, OTOP2, SESN3, ATG12, RTN4RL1, OPRD1, CDH17, EPHA7, DKK3, STAMBPL1, CHEK2, TMEM266, LHX9, ZNF235, TMBIM4, ABTB1, FOXF1, CARD10, BACE1, PAFAH2, GEMIN2, MARCOL, PLEKHG4, ZRANB3, SLC13A3,
PEX3, ATRIP, MEF2C, ZNF573, EIF2D, C2orf72, ROR2, FOSL1, DDX1, ESPN, TRIM5, FAABTP, HOXC4, METTL24, MAST1, PPIE, WRAP73, PRKD3, TTC22, TP53I11, PLEKHA4, UBE2L6, RPL36A, SLC37A1, WRN,
PPP2R3C, ACHE, ATP1A3, SMCO4, GGCX, TMEM160, PKIB, SNPH, KLHL3, PAPOLA, FOXQ1, ACSS3, PCSK5, ABCB8, NEMP1, ARHGDIG, CCT7, GIMAP6, RPL37, AP5Z1, ARMH3, ADHFE1, ZNF850, WNT10B, RPS17,
MED22, RNF34, STK17A, PRCC, CRACR2A, OPN3, CACFD1, PELO, AHCTF1, CDC6, TBX2, NOXO1, CPED1, REEP6, PROSER3, PPP1CC, C1orf35, ITGA9, IFT70B, PKN1, AFG2B, POMC, SCAMP3, BARX2, APBB1,
MOV10L1, PRPF39, POLR1G, STK3, GCLM, FHIP2B, SLC38A7, CAMK2N1, HMBOX1, GIPC3, NOD2, ARHGAP9, PSMD10, NPDC1, KRR1, NR1H2, BABAM2, KCTD15, TMEM115, FA2H, FIS1, TFAP2E, NAV2, SLC25A15, CR2,
JPH1, GABPA, POLM, PCDHGC4, ZNF697, EIF4EBP1, SRPK3, SIRT3, DSTYK, TRPC4AP, MCTP1, ENOPH1, LRAT, ZNF37A, SHC4, VGLL3, PRPF40B, FRMD4B, LMX1B, HMOX1, ZNF324, ZBTB39, ZNF804A, TMEM245, ZNRF1,
DPF1, EPPK1, PABPC1, RIC1, THAP9, RTBDN, RPL35, CACNA1C, PDE3B, H6PD, ZNF354B, EXOC4, SPATS2L, PRMT6, ILKAP, SMPD3, SERPINB1, COL7A1, TMEM41A, MAN1C1, KRABD3, NSD3, TMUB1, STX11, BET1,
TBC1D23, VPS13D, ZNF605, CREBL2, TENM2, CENPL, SLC38A3, DNAJB4, B3GLCT, SYNRG, TIMM13, BRCA1, CELF2, NOL3, MVB12A, GCC2, ZNF174, WHRN, CPD, MAF, MRPL11, RASGEF1B, ERBIN, REEP2, IRS1,
SULT4A1, CLHC1, SHISA8, ZDHHC18, HAUS1, NKIRAS1, ACP3, KIAA1586, RPL11, NEK4, MALRD1, ZNF791, HSPA13, ATP13A2, BTK, KLRD1, SEC11C, FEZ2, KIF13B, MRPL21, LRRC37A3, EIF5B, CIAO1, LRRC2, ZFYVE26,
NDUFB10, PGGT1B, EEF1G, WDR6, SMARCAL1, YLPM1, DHRS13, TIPE3, VAPA, RPS24, GABBR1, PHF24, GSC, FAM20C, RASGRF1, PALB2, SH2D2A, PNPLA8, ZNF583, METTL9, NFIA, ASDURF, DCAKD, PRSS27, RAB30,
ZBED6, MYBPC2, CYBRD1, YIPF5, LAMTOR2, CHD5, GTF2I, GFI1, DISP2, ZNF549, QTRT2, ALG3, RPH3AL, TBC1D5, LGI4, SLCO3A1, AHCYL2, TNK1, MRPL19, SLC20A2, SLCO4C1, PLPPR5, MANEAL, ATP1B2, NDUFAB1,
RNASEH2A, CDH22, PEAK1, FBXL9P, SUPT4H1, STARD10, DXO, PFKFB2, HES2, EXOSC1, NDC1, SMIM8, HOXB7, GLT8D2, C1orf53, H1-3, PRKCZ, AAMP, FEN1, HIBCH, EMC1, ZNF552, DLST, VIPAS39, CELF5,
SMIM13, CLEC2L, QKI, CCDC90B, LGI2, SYCE3, RGCC, ODAD2, FZD6, VAT1, LIAS, MDGA1, TBC1D14, MROH5, ABHD14B, TLE4, CFAP299, GPR176, IFRD1, VTI1B, CNOT2, CTSF, SIRT4, TRAF7, PPP6R2,
ZNF134, RGMA, UBL3, ATP12A, TMEM134, MRPL50, PKDCC, TSNAX, ATP6V0B, ZNF568, RAB39A, SEL1L, GDPD5, NSG1, BLOC1S5-TXNDC5, NQO2, SOX6, CFAP99, MBNL3, CAPN14, MMP11, ANKRD39, TRAPPC8, CCP110, AP4M1,
CALM2, SUCO, WSB2, SYNPO, MDH1, NUP93, BMP7, PSMC5, RDH11, UBXN2A, GRK6, ZBTB4, HPCAL1, TIGAR, NAV1, PAK2, ZSCAN16, CCPG1, OPA3, HMGCS2, SMTNL2, RNF182, LMO2, DTD1, DNAJA3,
JUN, MZT2B, CEBPB, ZNF79, GAD1, SPMIP4, RPL3, CHD7, IFRD2, CYP26A1, RIOK1, ANK1, CYP2E1, RIIAD1, FAM43A, GSPT1, EDA, DECR1, TRIR, STMND1, LRTOMT, ATG4A, ZNF436, B4GALT4, IL17RD,
IFITM1, SMUG1, RPL18A, EIF3D, LRWD1, CDK14, ZNF449, SEC13, PCM1, B9D1, PRSS12, DNAJB12, ADAM23, GALM, ACSL1, ZNF146, TMEM69, KCNG1, SRP19, BATF3, SLC35B4, DAGLB, MFSD11, SPEF2, CPNE5,
B4GALT6, JOSD2, CPLX1, MOXD1, VRK2, SRCIN1, PPP2R2A, IGSF9, CFAP97, SERINC4, TXNL4A, KANSL1, CDCA7, NEDD1, ZFAND4, EPRS1, KCNH1, ANKDD1A, ARHGEF7, TLX1, MMP28, B4GALNT1, LMAN2, FADS2, RALGAPA2,
LMBRD2, COPS7B, CYP2U1, GAREM1, TTBK1, FAM120B, STMN3, CDCA2, AFG1L, MAPK8IP2, FAM241A, ARHGAP44, RPS6KL1, KCNJ8, PSMG4, ANKRD36, TXNDC9, TAC1, MEGF8, AAAS, ACADVL, RASAL3, RNF114, DPM3, SAMD13,
IQCH, ZNF862, XKR5, DLX4, CDKN1A, ZNF337, ACSF3, KCNAB2, PPP2R2C, PRRT2, PANK3, GLI4, ARID3C, FXN, MINAR1, CNTNAP2, RFX6, PSMA1, NEUROG2, RPS18, PLPP6, SLC37A2, PRRT4, ISOC1, MUTYH
